Transcription factor: EPAS1 (endothelial PAS domain protein 1)
Species: Homo sapiens
Database: ChEA3 tissue library, all tissues
Content: genes co-expressed with the factor in samples of this tissue

Co-expressed genes (300):
FMO2, TNS1, AGER, ADGRF5, SFTPA2, JCAD, EHD2, PTPRB, MYO1C, TNS2, PDGFRB, LAMB2, SFTPB, AQP1, SFTPA1, LRP1, KANK2, TGFBR2, SLC34A2, HEG1, C1R, CYBRD1, NDST1, LRRC32, SLC12A4,
TMEM100, ADGRA2, LAMA4, C1S, ARHGEF17, PALM2AKAP2, VWF, SPTBN1, LTBP2, TIMP2, SYNPO, SFTPC, SNX33, ACVRL1, ANGPTL2, PARVA, GSN, ADH1B, PODN, CDC42BPB, CNOT12, SOD3, LMO7, OSMR, KIF1C,
TNXB, AOC3, ABCA3, SEMA3G, LTBP4, LAMC1, LIMS2, TNS3, RPS6KA2, IGFBP7, FBLN2, CD81, CLIC5, SVEP1, NFE2L1, EFEMP2, LAMB1, MXRA8, FZD4, PLXND1, EMP2, ENG, RRAS, DOCK6, CAVIN1,
CLDN18, CD151, CD248, IGFBP4, PXDC1, CRIM1, NID1, SASH1, RRBP1, GAS6, NUCB1, TSPAN9, MYL9, MCAM, SH3PXD2A, NBL1, A2M, SORBS3, MFAP4, NTN4, HSPA12B, ROBO4, MAP3K6, HDLBP, PTPRM,
ZCCHC24, CAPN2, DLC1, DAB2IP, ALDH2, BOK, CYB5R3, H6PD, DDR2, TMBIM1, ZBTB4, NIBAN2, QSOX1, MMP2, EPHX1, COL6A1, RAMP3, ECE1, MRGPRF, ECM2, COL6A2, SLIT3, COL16A1, CDH5, HSPB6,
WFS1, STOM, NHERF2, SFTPD, EMILIN1, CRTAP, FMOD, IL6ST, VASN, TAOK2, ROS1, CSRP1, ARHGAP31, PHLDB1, COL15A1, SHANK3, CAV1, SERPING1, BCL2L2, CTNND1, PLXNB2, IL1R1, LAMP1, KLF9, NPR1,
RHOB, CTIF, BDKRB2, MGLL, HSPG2, FCN3, LMNA, PNPLA2, FBLN5, COL4A2, CAV2, CHRDL1, MAP4, TRIM8, MYOF, SKI, RAB11FIP5, MRC2, FBLN1, TBC1D2B, ANO6, C1QTNF1, MINK1, BMP1, SGMS2,
CTNNA1, IGFBP5, GPIHBP1, CYGB, MYH9, MYLK, SH3D19, C1QTNF5, MPRIP, ZC3H7B, LRP10, ATOH8, EVC, FSTL1, HTRA1, NFIC, CAST, SEC61A1, INF2, RBMS2, ABLIM3, ADCY6, AQP7, PLIN1, ATP2B4,
SDF4, CDC50A, COL12A1, DUOX1, ADAM33, TGM2, PLPP3, MYO1B, EMP1, PTPN21, ACTN4, CCDC80, IL13RA1, KIRREL1, APLP2, EPB41L2, CYTH3, SELENON, EFEMP1, PRELP, ST6GALNAC6, ALS2CL, TRAM1, SMTN, GPD1,
RASIP1, TACC1, ACTN1, SDC4, RETSAT, TCF21, PLA2G4F, ZBTB47, HYAL2, SORBS1, TRARG1, GNA11, MAFK, PXDN, TINAGL1, SHC1, LTBP3, KIF13A, MXRA7, TPM4, NFIX, CALCOCO1, LIPE, ITGB1, RAPGEF3,
DCN, BCAR1, ANXA11, MMRN2, VIPR1, MMP14, ITGB5, COL6A3, DUOXA1, LAMA2, CLMP, DKK3, SYDE1, DAB2, BGN, ARHGEF15, TMEM184B, TOM1L2, ACO1, ADCY4, MYO1D, TRAM2, SERPINH1, CHPF2, ADAMTS2,
AHNAK, LRP5, LPL, CLEC3B, MTUS1, SIK2, PCOLCE2, SERPINF1, THSD4, STAT3, PCDHGB5, SLC39A7, BMPR2, RHOQ, PLIN4, SPSB1, TGOLN2, CEBPD, CCN2, CDC42EP1, DPT, CYP2B7P, EXT1, ADIPOQ, PALMD
